Compound: Octyl gallate
Species: Homo sapiens
Database: Probes & Drugs

Targets (6):
- AKR1C1 (aldo-keto reductase family 1 member C1): cellular pActivity 5.26
- AKR1C2 (aldo-keto reductase family 1 member C2): cellular pActivity 5.03
- AKR1C3 (aldo-keto reductase family 1 member C3): cellular pActivity 5.59
- AKR1C4 (aldo-keto reductase family 1 member C4): cellular pActivity 5.39
- ESR1 (estrogen receptor 1): biochemical pActivity 5.06
- SQLE (squalene epoxidase): biochemical pActivity 6.08
